# succinyl-CoA metabolic process

Organism: Sus scrofa
Source: Gene Ontology annotations
Aspect: biological process
Evidence codes: IBA biological aspect of ancestor; IDA direct assay; IEA electronic annotation

The chemical reactions and pathways involving succinyl-CoA, a compound composed of the monovalent acyl group 3-carboxypropanoyl, derived from succinic acid by loss of one OH group, linked to coenzyme A.

Genes annotated directly (4):
- DLST (dihydrolipoamide S-succinyltransferase): involved in, IDA PMID:10806400
- OGDH (oxoglutarate dehydrogenase): involved in, IEA
- SUCLA2 (succinate-CoA ligase ADP-forming subunit beta): involved in, IBA
- SUCLG2 (succinate-CoA ligase GDP-forming subunit beta): involved in, IEA; IBA

Further genes annotated to more specific terms (6):
DLD, MMUT, NUDT19, NUDT7, NUDT8, PCCA

Identifier: GO:0006104
Synonyms: succinyl-CoA metabolism
Parent terms: is a acyl-CoA metabolic process
Child terms with annotated genes: succinyl-CoA catabolic process (3); succinyl-CoA biosynthetic process (5)
